Gene set: Aromatic amino acid decarboxylase deficiency
Species: Homo sapiens
Database: Enrichr library Rare Diseases AutoRIF Gene Lists
Set type: genes associated with a disease
Resource: https://amp.pharm.mssm.edu/geneshot/

Genes (14):
DDC, GPI, DCC, MECP2, OMD, AGA, PAPPA, CFD, FOS, CBS, STRADA, MAK, PGD, PRKN
